Gene list: HGC27
Species: Homo sapiens
Database: Harmonizome dataset CCLE Cell Line Gene Expression Profiles
Description: This human gastric carcinoma cell line was established by culture of the metastatic lymph node from a gastric cancer patient diagnosed histological as undifferentiated carcinoma. (BRENDA Tissue and Enzyme Source Ontology, BTO_0004828)
Set type: cell line
Association: gene-cell line associations by differential expression of gene across cell lines
Measurement: gene expression by microarray

High expression (384):
PPP1R3A, LHX9, ZCWPW2, NTAQ1, TAF2, MTBP, TEX15, C8orf76, DSCC1, HEATR3, MRPL19, LRRC3B, DISP1, C1orf53, IL11RA, BMP5, NOLC1, AIMP2, ATAD2, TBC1D31, ZHX1, PPRC1, PIK3R2, LOC100506388, NDUFB9,
MED30, TMEM65, DDN, MPV17L2, DAND5, INVS, NPM3, LRRC49, RNF139, FBXL19, MMACHC, SQLE, ZSCAN23, GDF11, LOC100506371, MRPS15, ZNF572, MRPL13, MRI1, ZNF668, CTAG2, CPO, MPLKIP, GRIN3A, SUV39H2,
SNHG4, ARMH3, MMS19, TMEM161A, DERL1, FAM91A1, NUDT5, CHODL, USP39, RFXANK, NPM1, WASHC5, NSMCE2, MRPL50, TRPM3, PRR22, FKBP1A, RABGGTB, KEAP1, ZNF646, PALM3, BPHL, FXYD1, LHX8, AMBN,
TNPO2, PRXL2C, SNHG10, DSC1, COX15, SLC25A28, RNF20, BCS1L, CCDC85A, SLITRK5, WFDC13, TTC8, CHUK, HOXA13, ZDHHC16, TPTE, PDSS1, POLR1F, KCNJ8, HAUS3, GCFC2, LZTS2, ADAMTS20, CHAC2, CD207,
KAT8, METTL8, ESX1, EDNRA, WDR18, EXOSC1, ATP6V1G3, RBM34, PRPF4, LIX1, CCT4, PRIM1, MTHFD1, BCL7C, SNORA68, PRDM16, MAT2A, NACA4P, GEMIN6, PGRMC1, HOXC5, OGN, NELL2, NOL8, CPSF2,
PRAC2, HDAC8, OLFML1, MBLAC2, RIOK1, PCLAF, CSMD3, CNPY1, ELOF1, KAZALD1, CCDC138, PTPRS, KXD1, CADM2, TRA2A, ENPP6, NPFFR2, SP8, UTP23, TMEM119, HOTTIP, TAMM41, DNAAF2, TWIST1, SFXN2,
RPP40, FARS2, RND2, DDX49, TPRKB, SLC5A12, CARM1, LOC441601, AADAT, GNAS-AS1, MRPL4, WDPCP, ZIC3, UTP11, KHDRBS2, C14orf93, HAUS8, ENTREP3, SMIM7, KLHL41, CALN1, MAGI2, HLF, CACNA1G, TRAPPC3,
THOC1, SERPINB11, MRO, ADCK1, LY6G6D, CLEC1A, LIPI, IARS1, RCOR2, FCF1, NDUFAF7, OR8D2, DLX4, IGHV4-31, BRINP3, HEATR1, MAGEA11, EML5, EIF3G, PTTG2, GTPBP3, ELP1, RPS23, PLCE1, WDR75,
UBQLN1, BRWD3, HOXD13, PANK3, GNL2, PLK5, TRMO, NKRF, RARG, IFI27L1, DIMT1, CEBPZ, ILF3, ADM5, MAB21L1, ALMS1, KHSRP, PFAS, POU6F1, ETAA1, PNO1, MRPL35, SNRPD3, PFKM, RAVER1,
NONO, RAD21, DANCR, TRIP11, ADAMTS19, PCDH17, TMEFF2, PMS1, NRTN, NACA, LOC645188, PCOLCE, NDUFV3, TRIML1, ZNF691, CTAGE11P, EARS2, GNAT2, ANP32B, HAPLN1, LRFN5, ATF7, ATP5F1B, GPER1, ADGRA2,
FAM120C, ARMC6, BRAT1, FBXL12, AKR1E2, PABPC4, DECR2, LOC339975, NAA35, SPATA22, OSGEPL1, FGF16, URI1, NFIX, TYW2, NDUFB7, HACL2, CDC123, THUMPD2, SPMIP10, C1orf50, GABRA2, LDB1, NUCLEOLIN, PPP3R2,
GEMIN5, LINC01549, CWF19L1, TTC27, MVB12A, TBXA2R, ECSIT, PRMT3, TMOD4, PIN1, PITX2, QRFPR, FSAF1, DLX3, LINC00310, CA14, PRAC1, KIF26A, KLHL32, RIT2, MAGEC3, SMYD2, ZRANB3, DNMT1, UBE2DNL,
LINC00470, SOX12, ZNF684, PDE4A, UPP2, DUS3L, ZFP69B, OR10H1, RBM11, ABCA3, GATAD2A, SMU1, PSAT1, LOC100506526, SETD1A, INSYN1, FGF17, INTS4P1, WNT11, TRPV3, CDC14C, MCM10, FANCE, QTRT1, PPEF1,
KIAA1586, ANKRD34A, NUP188, TRMT61B, LOC100507534, LIFR-AS1, PPIH, DDX39A, ZNF561, CINP, NRDE2, ZNF483, TEDC1, GFOD1, ZNF507, MRPS5, SLC7A2, SERPINF1, FANCM, FKTN, LINGO1, SIGIRR, TAF6, PPWD1, TIMM17A,
HDGFL2, LAMA2, FUS, SERPINB12, DACH2, OGDH, THADA, CAMKMT, RTN4R, MATK, KRI1, LRRC71, MSX2, TRAP1, CSMD1, KIAA0586, SLC44A1, XPNPEP3, ZFPM2, LRRTM1, ZFHX4, TTLL12, LOC286359, ZC3H14, ILKAP,
ADGRV1, FDX2, GUCY1A1, TRIM7, TIPIN, FSIP2, ACTR1A, NUMBL, DCHS2

Low expression (165):
YPEL5, GNAS, CCNDBP1, CAMTA2, RAB21, UBE3B, ZNF75D, IRAK1, UBALD2, PBDC1, HSH2D, SLC41A3, ATAD1, DEDD2, SHBG, IAH1, NPW, SENP7, LMLN, DGAT1, CHST6, TFCP2, CCDC87, PARD6G, FAAP100,
RNF19A, XRN1, STARD8, SLC1A7, OSBPL2, MROH1, LOC100147773, NIPAL3, KIF13B, P2RX4, TMPRSS5, GLMP, CFAP58, KRTAP17-1, IL25, WDR49, C20orf144, CHMP4B, COMMD7, CIDEC, NME4, TRIM13, DHX58, SERAC1, SULT1C4,
CEACAM5, SKIL, KLHL24, ALOX5AP, KRTAP19-3, MLH3, ALX4, CHCHD5, NLRP14, TMCO4, CFHR5, ICAM3, USP6, ACTG1, YWHAZ, PNPLA6, NR3C1, BSDC1, SYCP1, IGHV3-72, RAB4A, CIMAP3, TMCC1, TEKT3, IDS,
FCHSD1, ZHX2, RNF141, SPHAR, HYDIN, NLRX1, DNAJC16, ITSN2, DOP1A, PAOX, STX12, SPSB3, ZNF619, TMEM255B, C8orf44, PLCXD2, KRT40, MAFF, ZNF324B, SELENOT, JAKMIP1, LY6G5C, EFR3A, PINK1, INSIG2,
KLF10, TMF1, LOC100506459, HSD17B12, SSX1, PARD6A, SOX5, TMEM42, CFLAR, CDK5R2, CTRC, CSRP3, ULK1, YPEL2, LOC100507291, TCIRG1, PARP9, SPPL3, HOPX, ZNF221, TTLL2, ACOX3, STPG1, TMEM87B, OR5I1,
PTEN, DTX2, USP12, USP9X, SNX14, TSC22D2, CDK17, FBP2, DUSP10, CCDC148, ADAM12, AGAP11, PLEKHM2, ARL6IP4, GNE, RELB, CMTM6, SACS, MLKL, C2orf81, USP20, STX19, GPR12, AZI2, DUSP6,
ABHD8, MS4A6E, PPP1R2C, PRR15L, ZNF474, ZNF747, ELOVL5, CLDND2, LOC283693, ZP4, JAK1, BDH1, ATP6V1C1, CNN1, GK5
